DGIdb Drug Targets 2026
Organism: Homo sapiens
Source: Harmonizome
Sets of proteins targeted by drugs by data aggregation

GPR119 (GSK-1292263)
P2RX7 (BRILLIANT BLUE G)
KCNK10 (NB-INHIBITOR-61)
GALR1, GALR2 (GALANIN(3-29) (RAT/MOUSE))
CHRNA7 (PHA-543613)
CCR8, CCR1, CCR2, CCR5, CXCR4 (VMIP-II)
GRPR ([D-TYR6,Β-ALA11,N-ME-ALA13,NLE14]BOMBESIN-(6-14))
MAP2K2, MAP2K1 (SELUMETINIB SULFATE)
CYP2D6 (ETHYLISOTHIOUREA)
GGPS1 (COMPOUND 51 [PMID: 18800762])
EPHX2, HDAC3, HDAC6 (INHIBITOR M9 [PMID: 38236416])
DDR2, DDR1 (DDR1 INHIBITOR 7RH)
SLC6A2 (CERE-120)
GPR142 (COMPOUND 33 [TODA ET AL., 2013])
CA9 (CG250 177LU)
TOP2A (DOXORUBICIN-HPMA CONJUGATE)
NFE2L2 (CARFENTRAZONE-ETHYL)
IL10, F2RL1, IL2, CYP3A4 (MACROLIDE ANTIBIOTIC)
RLN2, GYPA, SLC2A4, PIK3CG (FRAMYCETIN)
NR1H2, NR1H3 (ACETYL-PODOCARPIC DIMER)
MAPKAPK3, MAPKAPK5, MAPKAPK2 (COMPOUND 16 [PMID: 17480064])
NR4A2 (COMPOUND 108 [PMID: 37918435])
OPRL1 (N/OFQ-NH2)
FDFT1 (COMPOUND 21 [PMID: 19191557])
NTRK1 (ONO-7579)
CSF2RB, CSF2RA (SARGRAMOSTIM)
MCHR2, MCHR1 (AC-HMCH-(6-16)-NH2)
REN (ALISKIREN FUMARATE)
TNFRSF10B (LBY-135)
DRD4, DRD2, CYP2D6 (BENPERIDOL)
